Organism: Mus musculus
Source: Alliance of Genome Resources disease annotations
Evidence codes: IEA electronic annotation

Associated genes (1):
- Dpm3 (dolichyl-phosphate mannosyltransferase polypeptide 3): implicated via orthology, IEA based on DPM3 (Hsa)

Disease: muscular dystrophy-dystroglycanopathy type B15
A muscular dystrophy-dystroglycanopathy type B that has material basis in homozygous or compound heterozygous mutation in the DPM3 gene on chromosome 1q22.
Identifier: DOID:0112376
Synonyms: congenital muscular dystrophy, DPM3-related; MDDGB15; muscular dystrophy-dystroglycanopathy (congenital with impaired intellectual development), type B, 15
Parent terms: is a autosomal recessive disease; is a muscular dystrophy-dystroglycanopathy type B
